# mitotic cell cycle phase transition

Organism: Candida albicans SC5314
Source: Gene Ontology annotations
Aspect: biological process
Evidence codes: IEA electronic annotation

The cell cycle process by which a cell commits to entering the next mitotic cell cycle phase.

Genes annotated directly (2):
- CLB4 (B-type cyclin): acts upstream of or within, IEA
- CLB2 (B-type cyclin): acts upstream of or within, IEA

Further genes annotated to more specific terms (30):
- APC1 (anaphase promoting complex subunit 1)
- CAALFM_C306810WA (anaphase promoting complex subunit 2)
- CAALFM_C702220CA (uncharacterized protein)
- CCN1 (Ccn1p)
- CDC15 (serine/threonine protein kinase)
- CDC27 (anaphase promoting complex subunit)
- CDC28 (cyclin-dependent serine/threonine-protein kinase)
- CDC4 (SCF ubiquitin ligase complex subunit)
- CDC7 (serine/threonine protein kinase)
- CLN3 (cyclin)
- DAD2 (Dad2p)
- GIN4 (protein kinase)
- GRR1 (SCF ubiquitin ligase complex subunit)
- HSL1 (protein kinase)
- IML3
- KIN3 (serine/threonine protein kinase)
- KSP1 (putative serine/threonine protein kinase)
- MBP1 (transcription factor)
- MIH1 (putative tyrosine protein phosphatase)
- PPH21 (phosphoprotein phosphatase 2A catalytic subunit)
- PRR2 (Prr2p)
- PTK2 (protein kinase)
- SHA3 (putative serine/threonine protein kinase)
- SHP1 (protein phosphatase regulator)
- SIT4 (type 2A-related serine/threonine-protein phosphatase)
- SLA2 (Sla2p)
- SWE1 (tyrosine protein kinase)
- SWI4 (SBF complex DNA-binding subunit)
- SWI6 (transcriptional regulator)
- TEM1 (Ras family GTPase)

Identifier: GO:0044772
Parent terms: is a cell cycle phase transition; is a mitotic cell cycle process
Child terms with annotated genes: G1/S transition of mitotic cell cycle (13); G2/M transition of mitotic cell cycle (17); metaphase/anaphase transition of mitotic cell cycle (3); exit from mitosis (3)
